Organism: Bos taurus
Source: Gene Ontology annotations
Aspect: biological process
Evidence codes: IBA biological aspect of ancestor; IEA electronic annotation; ISS sequence or structural similarity

Genes annotated directly (4):
- CYP17A1 (cytochrome P450 family 17 subfamily A member 1): involved in, ISS
- CYP21A2 (cytochrome P450 family 21 subfamily A member 2): involved in, ISS
- DHRS4 (dehydrogenase/reductase 4): involved in, ISS
- RDH5 (retinol dehydrogenase 5): involved in, ISS; IEA

Genes annotated directly: involved in, IBA (4):
- AKR1C3
- CYP2U1 (cytochrome P450 family 2 subfamily U member 1)
- CYP3A24 (cytochrome P450 family 3 subfamily A member 24)
- CYP3A28 (cytochrome P450 family 3 subfamily A member 28)

Genes annotated directly: involved in, IEA (12):
AKR1D1 CYP1A1 CYP1B1 CYP27A1 CYP27B1 CYP7B1 DHCR24 GBA2 SRD5A1 SRD5A2 STARD4 TCAP

Further genes annotated to more specific terms (90):
FDPS HSD11B2 HSD17B6 LOC787628 GC GBA1 YWHAH AMACR MED1 ERLIN2 HMGCR HSD11B1 SDR42E1 SREBF1 EDNRB MVD CYP8B1 LOC506594 20ALPHA-HSD APOB APOA4 AADAC HSD3B1 TSKU LIPE
LBR CYP1A2 SCAP SULT1E1 CYP2R1 CYP39A1 HSD17B12 DHRS11 RDH8 DHRS9 EBP CYP24A1 FDX1 STAT5B ABCB11 NSDHL ERLIN1 A0AAA9SJ06 LSS G3X6I9 HSD17B3 HSD17B8 G6PD EBPL APOE
ACOX2 CYP7A1 ARV1 APOA1 ABCA5 INSIG1 F1MU47 CYP11B1 LOC132342107 CYP11A1 HSD17B10 STAR CYP46A1 SOAT2 AKR1C4 FDXR SPP1 ABCG1 PIP4P1 SQLE CLN8 SCP2 ABCD3 SDR42E2 DHCR7
ABCA1 LCAT FDFT1 PMVK FGF23 HSD17B1 MVK HSD3B7 CYP19A1 HSD17B4 SLC27A2 INSIG2 TM7SF2 HSD17B7 CYP51A1

GO term: steroid metabolic process
The chemical reactions and pathways involving steroids, compounds with a 1,2,cyclopentanoperhydrophenanthrene nucleus.
Identifier: GO:0008202
Synonyms: steroid metabolism
Parent terms: is a lipid metabolic process
Child terms with annotated genes: steroid biosynthetic process (49); steroid catabolic process (14); bile acid metabolic process (14); C21-steroid hormone metabolic process (15); androgen metabolic process (11); estrogen metabolic process (14); glucocorticoid metabolic process (11); mineralocorticoid metabolic process (4); sterol metabolic process (49); vitamin D metabolic process (8); brexanolone metabolic process (2)
